HOXD10 (homeobox D10)
Homo sapiens, ChEA3 tissue library, pancreas

Content: genes co-expressed with the factor in samples of this tissue

Co-expressed genes (300):
HOXD11, ANKK1, MUC12, KRT16P6, EDN2, OR4G3P, CGB3, MYL2, CGB5, KRT14, GOLGA6L2, HOXD13, KRT17P1, SCNN1G, SCNN1B, CGB2, CTB-60B18.6, KRT17P2, CGB8, HS3ST3A1, ANKRD30BL, A4GALT, HOXD9, TLR2, KRT16,
AC255093.2, IRS4, OR51I2, ROS1, MT1P3, RP1-107N3.1, CTC-295J13.3, RP6-24A23.6, GS1-124K5.9, LCE3D, CLCA2, OR51A10P, SPANXA1, SPANXA2, SPINK13, CGB1, KRT16P3, OR52D1, OVCH2, SIAE, RP11-430C1.2, XAGE2, AC104389.31, OR11M1P, PAGE1,
SH3TC1, IP6K3, ALPI, NBPF6, GU182351.6, RP11-108A14.2, TFCP2L1, RP3-406C18.1, FOLR1, KRT6C, CGB7, RP11-201O14.2, ST13P11, CTB-60B18.22, KRT16P4, CT45A10, ZFHX3, RP1-154J13.2, UCN2, ALOX15B, AC083875.2, RP11-539E17.3, GAGE12H, GPR68, PASD1,
PDPN, DUX4L20, DUX4L22, DUX4L23, DUX4L24, CT45A3, OR13K1P, STUM, RP11-260N14.1, KRT16P5, MET, RP13-347D8.1, OR1X1P, AC002127.2, COL7A1, IVL, IZUMO4, RP11-248E9.4, CCDC144CP, DPPA2P4, CT45A5, CHCHD4P5, POU4F1, OR5P4P, RP11-213G2.1,
OR13H1, TLL1, IGLL4P, RP1-142F18.2, MAP3K6, LHB, PRG3, RPSAP52, ALPL, RP11-8L18.3, HOXA9, KRT43P, SMC1A, CDC27P1, RP11-339F13.2, AC013444.1, TSC22D3, SLC25A24P1, RP11-707M1.1, OR51I1, ABLIM2, RP11-846F4.10, A2ML1, RP11-211A18.1, H2BW1,
SIK1, TNNI2, ATP5MC1P6, TWIST1, IFNWP15, ALDH3A1, RNF112, PODNL1, NTN5, AC007064.25, RP4-640E24.1, NMNAT1P3, DISP3, CLSPN, CEP295, H3C2, CENPF, ARHGAP20, CARS1P2, CD200R1L, CST4, RP11-468N14.12, CLTCL1, KRT26, AC097523.3,
RP11-750I4.2, AC013410.1, RP11-471G13.5, KNTC1, RP3-344J20.3, TRPS1, CRACDL, RP3-406C18.2, AC097721.1, GDPD2, OR4X2, XDH, AP005901.1, MROH7, RP11-314A15.3, YAP1P2, NTF4, TBX18, OR51Q1, HECW1, CRCT1, RP1-99E18.2, HOXA10, RP11-574E24.3, RP11-807C20.2,
TNS4, CST1, GTF2F2P1, FAM133A, GPR151, CCN5, RP11-444K7.8, AKR1B1, MICAL2, RP11-196G11.1, AKR1B1P8, PPP1R15A, DNAJC21, GSTM3P2, CTB-60B18.10, RP11-615I2.3, CTC-470E21.1, QRSL1P1, SPINK5, RP11-777B9.5, TRPV4, OR51J1, SSX1, RRAS, SLC4A3,
DCST2, PAX9, OR4F5, ZBTB16, DEPDC7, DMP1, ATAD5, HELLS, RNF175, STRA8, CTD-2218G20.1, TIPE3, RP11-443P15.2, SETP14, IGLVV-66, SEMA3F, SIT1, SORCS2, NPM1P40, KLC3, CPAP, CHST15, CYP2D8P, CPLANE1, TICRR,
GNB1L, CEP128, HMGB3P9, FAM50A, PPFIBP1, NAGS, KLK14, CHML, H2AC4, GAPDHP54, MROH7-TTC4, LDHAL6B, LCE3A, RP11-19J3.5, RP11-1070B7.2, DRD4, KRTAP1-5, AC021876.4, RRM1, CYP2D7, RP11-340I6.4, SELENOO, GNL3L, CYCSP11, PPEF1,
RP11-89B16.2, RP11-384B12.3, AC024067.1, MORF4L1P4, RP11-601H16.1, POLA1, AKR1B1P7, RPEP1, PRSS53, SNRNP70, BRD9, PIEZO2, NBPF10, MRTFA, ADSS1, MTAPP2, ASS1P2, FOXF2, KRT6A, OR51M1, CEBPB, EXTL2P1, RP11-272L13.2, OR11N1P, PZP,
CCDC34, RXFP1, HEG1, MRPS33P4, PNCK, AC007312.3, DPRXP4, AC013439.4, RFX8, HINT3, RP11-274M17.2, DRD5, H2AC19, STEAP3, NME1P1, TNN, ELOA3BP, OBSCN, FAM204CP, DDX46, DIS3L2P1, ZGRF1, BMS1P2, XCL1, ZNF415P1
